Organism: Homo sapiens
Source: CellMarker 2.0
Tissue: Kidney
Condition: normal

Marker genes (1):
- CCR6 (C-C motif chemokine receptor 6): experiment (PMID 33717080)

Cell type: T helper 17(Th17) cell, Kidney
Cell Ontology: CL:0000899
Papers: A Functional Variant rs3093023 in CCR6 Is Associated With IgA Nephropathy by Regulating Th17 Cells in a North Han Chinese Population. Frontiers in immunology 2021 (PMID 33717080)
